# monoatomic anion transmembrane transport

Organism: Rattus norvegicus
Source: Gene Ontology annotations
Aspect: biological process
Evidence codes: IBA biological aspect of ancestor; IDA direct assay; IEA electronic annotation; ISO sequence orthology; ISS sequence or structural similarity

The process in which a monoatomic anion is transported across a membrane. Monatomic anions (also called simple anions) are negatively charged ions consisting of exactly one atom.

Genes annotated directly (10):
- Abcc3 (ATP binding cassette subfamily C member 3): involved in, IDA PMID:11837698
- Lrrc8a (leucine rich repeat containing 8 VRAC subunit A): involved in, ISS; IBA; IEA; ISO
- Lrrc8b (leucine rich repeat containing 8 VRAC subunit B): involved in, IBA; IEA; ISO
- Lrrc8c (leucine rich repeat containing 8 VRAC subunit C): involved in, ISS; IBA; IEA; ISO
- Lrrc8d (leucine rich repeat containing 8 VRAC subunit D): involved in, ISS; IBA; ISO
- Lrrc8e (leucine rich repeat containing 8 VRAC subunit E): involved in, ISS; IBA; IEA; ISO
- Panx1 (Pannexin 1): involved in, ISS; IEA; ISO
- Slc1a2 (solute carrier family 1 member 2): acts upstream of or within, ISO
- Slc1a7 (solute carrier family 1 member 7): acts upstream of or within, ISO
- Slc26a5 (solute carrier family 26 member 5): involved in, IDA PMID:22063625

Genes annotated directly: involved in, IEA (23):
- AABR07051831.1
- Aqp6 (aquaporin 6)
- Clcn2 (chloride voltage-gated channel 2)
- Gphra (golgi pH regulator A)
- Mcoln1 (mucolipin TRP cation channel 1)
- Mcoln3 (mucolipin TRP cation channel 3)
- P2rx5 (purinergic receptor P2X 5)
- Slc13a1 (solute carrier family 13 member 1)
- Slc17a3 (solute carrier family 17 member 3)
- Slc19a1 (solute carrier family 19 member 1)
- Slc1a6 (solute carrier family 1 member 6)
- Slc39a14 (solute carrier family 39 member 14)
- Slc4a10 (solute carrier family 4 member 10)
- Slc4a2 (solute carrier family 4 member 2)
- Slc4a3 (solute carrier family 4 member 3)
- Slc4a4 (solute carrier family 4 member 4)
- Slc4a5 (solute carrier family 4 member 5)
- Slc4a7 (solute carrier family 4 member 7)
- Slc4a9 (solute carrier family 4 member 9)
- Tmem87a (transmembrane protein 87A)
- Vdac1 (voltage-dependent anion channel 1)
- Vdac2 (voltage-dependent anion channel 2)
- Vdac3 (voltage-dependent anion channel 3)

Further genes annotated to more specific terms (106):
Ttyh2, Slc12a7, Slc1a4, Gabrg2, Slc26a7, Clic5, Slc26a1, Slc12a3, Slc26a8, Slc26a3, Clcnka, Slc25a27, Clcn5, Chgb, Best3, Mfsd8, Gabrp, Kcnk1, Ano4, Best2, Ttyh3, Slc12a8, Ano7, Slc12a4, Kcnk2,
Glra2, Gabra2, Gabrr1, Casr, Slc26a6, Pcyox1, Gabre, Slc26a2, Clcn7, Slc5a6, Gabra6, Gabrq, Clic6, Gabrb3, Slc1a1, Clcc1, Gabrb2, Clcnkb, Best4, Ano1, Gabrg3, Gabrd, Clic1, Bsnd, Ucp2,
Slc5a5, Clca5, Ano10, Clca4l, Clcn3, Ano2, Clcn1, Gabrr3, Clca2, Tmc4, Ano9, Ano5, Slc12a1, Slc26a9, Slc12a9, Gabra5, Slc26a10, Glrb, Slc12a6, Clcn6, Clcn4, Gabrr2, Glra3, Pacc1, Slc6a1,
Slc6a2, Slc26a4, Clic2, Gabra4, Slc17a8, Slc1a3, Slc4a8, Glra1, Clca4, Clic3, Clca1, Slc12a5, Gabrg1, Oca2, Gabra1, Slc26a11, Slc4a1, Ano8, Clns1a, Ano6, Slc25a14, Clic4, Slc12a2, Gabrb1, Ttyh1,
Best1, Slc17a6, Slc17a7, Cftr, Gabra3, Glra4

Identifier: GO:0098656
Synonyms: anion transmembrane transport
Parent terms: is a monoatomic anion transport; is a monoatomic ion transmembrane transport
Child terms with annotated genes: chloride transmembrane transport (112); fluoride transmembrane transport (1); iodide transmembrane transport (2)
